# GCCAACC

Organism: Homo sapiens
Source: miEAA, miRBase Seed family mature

microRNAs (1):
- hsa-miR-5189-3p
